PD002743
Homo sapiens, Probes & Drugs

Targets (35):
- PMP22 (peripheral myelin protein 22): biochemical pActivity 5.37
- CFD (complement factor D): inhibitor; covalent
- HIF1A (hypoxia inducible factor 1 subunit alpha): biochemical pActivity 4.5
- LMNA (lamin A/C): biochemical pActivity 4.68
- CELA2A (chymotrypsin like elastase 2A): biochemical pActivity 6.13
- POLB (DNA polymerase beta): biochemical pActivity 4.45
- BLM (BLM RecQ like helicase): biochemical pActivity 7.0
- MAPT (microtubule associated protein tau): biochemical pActivity 5.05
- PACRG (parkin coregulated): biochemical pActivity 5.39
- TIMM23 (translocase of inner mitochondrial membrane 23): biochemical pActivity 5.42
- ALOX15 (arachidonate 15-lipoxygenase): biochemical pActivity 4.9
- NPSR1 (neuropeptide S receptor 1): biochemical pActivity 4.9
- ELANE (elastase, neutrophil expressed): inhibitor; biochemical pActivity 6.26
- AARA: biochemical pActivity 5.0
- CYP2C19 (cytochrome P450 family 2 subfamily C member 19): biochemical pActivity 4.6
- CYP2C9 (cytochrome P450 family 2 subfamily C member 9): biochemical pActivity 4.8
- RHBDL3 (rhomboid like 3): biochemical pActivity 4.15
- CTSA (cathepsin A): biochemical pActivity 6.22
- NFO: biochemical pActivity 4.8
- NFKB1 (nuclear factor kappa B subunit 1): biochemical pActivity 5.2
- FTL (ferritin light chain): biochemical pActivity 4.4
- GLPG: biochemical pActivity 4.72
- THPO (thrombopoietin): biochemical pActivity 4.9
- GMNN (geminin DNA replication inhibitor): biochemical pActivity 5.3
- FFP: biochemical pActivity 4.45
- HSD17B10 (hydroxysteroid 17-beta dehydrogenase 10): biochemical pActivity 5.5
- MTOR (mechanistic target of rapamycin kinase): cellular pActivity 4.68
- CTSG (cathepsin G): biochemical pActivity 4.03
- ALDH1A1 (aldehyde dehydrogenase 1 family member A1): biochemical pActivity 6.4
- CYP1A2 (cytochrome P450 family 1 subfamily A member 2): biochemical pActivity 6.0
- TGR: biochemical pActivity 5.5
- TP53 (tumor protein p53): biochemical pActivity 4.9
- TIMM10 (translocase of inner mitochondrial membrane 10): biochemical pActivity 4.7
- RHBDL1 (rhomboid like 1): biochemical pActivity 4.55
- CYP2D6 (cytochrome P450 family 2 subfamily D member 6 (gene/pseudogene)): biochemical pActivity 4.5
